Organism: Homo sapiens
Source: Harmonizome dataset Biocarta Pathways
Set type: pathway
Association: protein-pathway associations from curated pathways
Measurement: association by literature curation

Genes (11):
GRB2, HRAS, INS, INSR, IRS1, PIK3CA, PIK3R1, PTPN11, SHC1, SLC2A14, SOS1

Gene set: insulin signaling pathway
Insulin, the peptide hormone, secreted by the pancreatic beta cells, plays essential roles in glucose and energy homeostasis. Insulin signaling activates two main intracellular pathways to regulate carbohydrate and fat metabolism and to prompt glucose absorption in insulin sensitive tissues such as skeletal muscle and adipocytes. Deregulation of the pathway has been associated with a number of conditions, primarily diabetes. (Pathway Ontology, PW_0000143)
Link: http://cgap.nci.nih.gov/Pathways/BioCarta/h_insulinPathway
